Gene set: Pemphigus Foliaceus
Species: Homo sapiens
Database: Enrichr library DisGeNET
Set type: genes associated with a disease
Resource: https://www.disgenet.org

Genes (14):
- LAIR1 (leukocyte associated immunoglobulin like receptor 1)
- C3 (complement C3)
- SPAG16 (sperm associated antigen 16)
- TNF (tumor necrosis factor)
- RBM45 (RNA binding motif protein 45)
- DSG1 (desmoglein 1)
- CD59 (CD59 molecule (CD59 blood group))
- IL6 (interleukin 6)
- LAIR2 (leukocyte associated immunoglobulin like receptor 2)
- DSG3 (desmoglein 3)
- GEM (GTP binding protein overexpressed in skeletal muscle)
- HLA-DRB1 (major histocompatibility complex, class II, DR beta 1)
- KIR3DS1 (killer cell immunoglobulin like receptor, three Ig domains and short cytoplasmic tail 1)
- KIR3DL1 (killer cell immunoglobulin like receptor, three Ig domains and long cytoplasmic tail 1)
